Organism: Homo sapiens
Source: DSigDB
Evidence: kinase inhibitor profiling, LINCS panel

Targets (20):
- CSF1R (colony stimulating factor 1 receptor): 0.2% of control activity at 10uM
- DDR1 (discoidin domain receptor tyrosine kinase 1): 0.2% of control activity at 10uM
- EIF2AK4 (eukaryotic translation initiation factor 2 alpha kinase 4): 9.5% of control activity at 10uM
- EPHB6 (EPH receptor B6): 5.2% of control activity at 10uM
- FGFR1 (fibroblast growth factor receptor 1): 0.3% of control activity at 10uM
- FGFR2 (fibroblast growth factor receptor 2): 2.6% of control activity at 10uM
- FGFR3 (fibroblast growth factor receptor 3): 1.3% of control activity at 10uM; 3.3% of control activity at 10uM
- FGFR4 (fibroblast growth factor receptor 4): 0.8% of control activity at 10uM
- FLT1 (fms related receptor tyrosine kinase 1): 5.6% of control activity at 10uM
- KIT (KIT proto-oncogene, receptor tyrosine kinase): 2.3% of control activity at 10uM; 6.1% of control activity at 10uM; 6.7% of control activity at 10uM
- LCK (LCK proto-oncogene, Src family tyrosine kinase): 3.0% of control activity at 10uM
- MAP3K2 (mitogen-activated protein kinase kinase kinase 2): 6.8% of control activity at 10uM
- MAP3K3 (mitogen-activated protein kinase kinase kinase 3): 3.8% of control activity at 10uM
- MAP3K4 (mitogen-activated protein kinase kinase kinase 4): 5.3% of control activity at 10uM
- MAPK7 (mitogen-activated protein kinase 7): 4.1% of control activity at 10uM
- STK24 (serine/threonine kinase 24): 13.0% of control activity at 10uM
- STK26 (serine/threonine kinase 26): 11.0% of control activity at 10uM
- TAOK1 (TAO kinase 1): 0.3% of control activity at 10uM
- TAOK3 (TAO kinase 3): 0.4% of control activity at 10uM
- TIE1 (tyrosine kinase with immunoglobulin like and EGF like domains 1): 10.0% of control activity at 10uM

Compound: WZ-7043
